Transcription factor: PAX9 (paired box 9)
Species: Homo sapiens
Database: ChEA3 tissue library, heart
Content: genes co-expressed with the factor in samples of this tissue

Co-expressed genes (300):
RP11-123K3.4, RP3-401D24.1, RP11-551L14.8, SCGB1A1, TAT, ERLEC1P1, NKX2-1, SFTA3, RP11-407P15.1, PKD1L3, RP11-303G3.6, KRTAP5-11, RNASE3, RP11-403I13.4, FAM25A, CTD-2285G11.1, ALDH3B2, AC016582.2, RBBP4P2, RNF186, SMURF2P1, DMBT1, XX-FW81066F1.2, C20orf204, AC000095.12,
PPP1R2P1, GLUD1P2, KRT13, RP11-84A14.6, UGT1A6, OR6U2P, AP005242.1, RP5-937E21.8, SIGLEC22P, F11, MT1DP, DPYS, OR5BK1P, HCG22, SAA2-SAA4, RP11-346J10.2, FAM238A, RP11-1036E20.7, RP11-885B4.2, LY6D, CDR1, PFN1P3, TEX21P, AC144568.4, DEFB109B,
CH17-385C13.2, RP3-465N24.5, RP11-343C2.9, CCDC179, HSFY2, KRT6C, BMS1P21, RP11-69H7.2, RP11-353N4.5, SAA4, RP4-614O4.11, RP11-73B2.6, RP11-553K23.2, ZNF705A, SNX18P26, IL36RN, CTD-2547E10.6, FAM91A3P, CTD-2313N18.7, C3orf85, NUP210P3, PPP1R42, RP3-511B24.5, RP11-403P17.5, SPDYE18,
RPS21P4, SCEL, DEFB109D, DRC11L, CCDC196, RPL23AP34, IGKJ2, TMEM238L, HMGB1P35, TMEM61, RP11-690I21.3, CYP4F2, XXBAC-BPG181B23.6, PARP4P3, ACSM5P1, KRT4, RP11-495P10.10, GHRL, RP11-213G2.1, RP11-15B24.3, PRSS51, OR2A1, INHCAP, ACKR5, SRD5A2,
CTC-295J13.3, BP-2171C21.2, OR52H2P, HNRNPCP2, RP11-382B18.5, FAM25BP, RP11-131M6.1, FAM3D, RP11-475I24.9, LGALS17A, SPTLC1P1, LRCOL1, AGAP13P, ACMSD, RP11-506K19.1, RP11-204M4.2, RP11-343C2.7, TMED6, KRT6A, ACSM4, ENO4, RP11-262H14.11, GOLGA8M, RP11-402G3.5, ERICH6,
KRT6B, PPP1R2P10, DPPA2P4, ENPP7P4, SLC25A24P1, AC018735.1, MUC22, AC090958.5, MUC5B, RP11-50E11.2, RP11-1221G12.2, NUPR2, NR2E3, ATP2C2, AC243587.1, HMGN2P5, RP11-369J21.13, RP3-369A17.2, C3orf80, C4BPA, FAM187B2P, RP11-23J9.6, SIGLEC6, RP11-403I13.9, MRPL35P3,
ESRRAP2, SMIM2, MGAM2, PGBD4P3, CFAP47, TEX12, AC005779.2, MIPEPP3, PFN1P4, CEP164P1, PDE4DIPP4, RP11-211N8.3, TRGV2, UGT2B10, ULK4P2, PRYP3, AC010642.2, AC009120.3, GPR79P, RP11-17M15.2, RP11-27I1.4, EEF1DP2, BMS1P12, OR4N2, ACOT6,
TRGV1, AKR1C8, AP002884.2, AGAP10P, RP5-1173I20.1, RP11-274B21.13, OR8T1P, VPS11, TRIM26BP, PDZK1P1, RP3-391O22.3, OFD1P6Y, ATP13A5, WEE2, RP1, HNRNPCP3, HMGN2P27, CYP2G1P, ST3GAL1P1, KRT5, CTD-2207L17.1, MKRN3, RPSAP41, BMS1P3, TP53TG3,
AC007389.1, HNRNPA1P7, CYP4A26P, OR7E126P, ANKRD20A11P, BMS1P4, MEI4, RBM8B, RP11-392E22.5, TRDC, PTP4A1P6, BMS1P22, SEPTIN14P19, RP11-6L6.2, GS1-259H13.13, AC130709.1, ZP3RP, SRP54-AS1, CH17-478G19.2, MISFA, CFAP99, AC005752.10, OR2A4, AC018804.6, GJA9,
MRPS31P4, ANTXRL, TSGA13, AC213203.1, AC010731.4, RP11-330M2.4, SUGT1P3, NUS1P2, ANKRD18DP, GCSHP3, RP4-803A2.2, AQP2, ULK4P1, HLA-J, RP11-508N22.9, CCDC192, HCG27, MS4A15, UGT2B7, CDIPTOSP, OR52V1P, ZBTB32, TPBGL, RNASE2, BMS1P7,
PTMAP4, DEFB109A, PFN1P6, RPL13P6, KRT78, RP11-145E5.5, KRTAP5-2, LRRC37A11P, RP11-141C7.5, ULK4P3, KCNE2, RAB44, SPINK7, CALHM6, RP11-795F19.5, SYNJ2BP-COX16, RP11-55J15.2, FAM187A, RP11-119D9.4, NCOR1P1, RP11-100G15.12, AC131097.4, RP11-323I15.3, ENDOU, FAM86FP,
CXorf49, CXorf49B, AC004381.8, ZBTB45P1, RASA4DP, RP13-33H18.1, NPM1P23, LYPD8, RP11-206L10.8, FAM90A26, PPIEL, CPHL1P, RP11-613H2.1, RP1-302G2.5, OR2A42, SUGT1P1, ST13P15, NBPF5P, TRGV5, RAB40AL, H2BP1, RP11-686G8.1, AC027682.1, REG3G, ATE1OSP
